Relations of Homo sapiens PRX in curated interaction databases, through Pathway Commons

PRX interacts with ABL1 (IntAct) [PMID 17474147]; AHNAK (IntAct/BioGRID) [PMID 30021884]; CDK6 (IntAct/BioGRID) [PMID 22094256]; CRK (IntAct) [PMID 17474147]; DAG1 (BioGRID) [PMID 11430802]; DRP2 (BioGRID/HPRD) [PMID 11430802]; EZR (BioGRID) [PMID 14625392]; FYN (IntAct) [PMID 17474147]; H1-4 (IntAct/BioGRID) [PMID 30021884]; MAPK1 (BioGRID) [PMID 36736316]; MAPK3 (BioGRID) [PMID 36736316]; MAPK7 (BioGRID) [PMID 36736316]; NCK1 (IntAct) [PMID 17474147]; NYAP1 (IntAct/BioGRID) [PMID 30021884]; PAK5 (BioGRID) [PMID 31219614]; SMC3 (IntAct/BioGRID) [PMID 30021884]; TERF2IP (IntAct/BioGRID) [PMID 21044950]; TUFM (IntAct/BioGRID) [PMID 30021884].